Organism: Rattus norvegicus
Source: miEAA, GO Annotations indirect mature

microRNAs (3):
rno-miR-107-3p, rno-miR-103-3p, rno-miR-19b-3p

microRNA set: sterol response element binding (GO:0032810)
